C-C motif chemokine 21 receptor activity (GO:0038121)
Homo sapiens, miEAA, GO Annotations indirect mature

microRNAs (4):
- hsa-let-7a-5p
- hsa-miR-199a-5p
- hsa-miR-21-5p
- hsa-miR-335-5p
